ureteropelvic
Homo sapiens, Harmonizome dataset GeneRIF Biological Term Annotations

Set type: biological term
Association: gene-biological term associations from literature-supported statements describing functions of genes
Measurement: association by literature curation

Genes (10):
NFKB1 EGF AQP1 CCL2 BMP4 KITLG B2M TGFB1 ID2 COL9A3
